Organism: Rattus norvegicus
Source: Alliance of Genome Resources disease annotations
Evidence codes: IEA electronic annotation

Associated genes (13):
- Acta1 (actin, alpha 1, skeletal muscle): implicated via orthology, IEA based on Act88F (Dme)
- Actb (actin, beta): implicated via orthology, IEA based on Act88F (Dme)
- Actg1 (actin, gamma 1): implicated via orthology, IEA based on Act88F (Dme)
- Actg1l1 (actin, gamma 1 like 1): implicated via orthology, IEA based on Act88F (Dme)
- Ankrd1 (ankyrin repeat domain 1): implicated via orthology, IEA based on ANKRD1 (Hsa)
- Klhl41 (kelch-like family member 41): implicated via orthology, IEA based on Klhl41 (Mmu)
- Lmod3 (leiomodin 3): implicated via orthology, IEA based on lmod3 (Dre)
- LOC102552318 (actin-like): implicated via orthology, IEA based on Act88F (Dme)
- Neb (nebulin): implicated via orthology, IEA based on neb (Dre)
- Tnnt1 (troponin T1, slow skeletal type): implicated via orthology, IEA based on up (Dme)
- Tnnt2 (troponin T2, cardiac type): implicated via orthology, IEA based on up (Dme)
- Tnnt3 (troponin T3, fast skeletal type): implicated via orthology, IEA based on up (Dme)
- Tpm2 (tropomyosin 2): implicated via orthology, IEA based on TPM2 (Hsa)

Further genes annotated to more specific terms (9):
Kbtbd13 Tpm3 Dstn Cfl1 Ctns Klhl40 Cfl2 Mypn Myo18b

Disease: nemaline myopathy
A congenital myopathy characterized by generally non-progressive muscle weakness of varying severity and problems with the tone and contraction of skeletal muscles. The muscle cells contain abnormal clumps of threadlike material called nemaline bodies.
Identifier: DOID:3191
Synonyms: nemaline body disease; nemaline myopathies; nemaline rod disease; nemaline rod myopathy; Rod Body Disease; Rod-Body Myopathies
Parent terms: is a congenital myopathy
Child terms with annotated genes: Klippel-Feil syndrome 4 (1); congenital myopathy 4B (1); nemaline myopathy 3 (1); nemaline myopathy 2 (1); nemaline myopathy 9 (1); nemaline myopathy 8 (1); nemaline myopathy 10 (1); nemaline myopathy 11 (1); nemaline myopathy 7 (4); nemaline myopathy 6 (1); nemaline myopathy 5 (1)
